Disease: deaf blind hypopigmentation syndrome, Yemenite type
Species: Homo sapiens
Database: GenCC gene-disease validity submissions
Identifier: MONDO:0011133

Genes (1):
- SOX10 (SRY-box transcription factor 10): definitive (autosomal dominant, G2P)
